GO term: transcription antitermination factor activity, DNA binding
Species: Pseudomonas aeruginosa PAO1
Database: Gene Ontology annotations
Description: Binds to DNA, typically within region of the promoter and transcribed region, to promote readthrough of a transcription termination site and thus extending the length of the RNA transcript produced. Examples of antitermination factors which bind DNA include the lambda Q protein.
Identifier: GO:0001073
Synonyms: DNA binding transcription antitermination factor activity
Parent terms: is a transcription regulator activity
Aspect: molecular function
Evidence codes: IBA biological aspect of ancestor

Genes annotated directly (1):
- nusG (transcription antitermination protein NusG): enables, IBA
